Set: secretory granule lumen
Species: Homo sapiens
Database: Harmonizome dataset COMPARTMENTS Curated Protein Localization Evidence Scores
Description: The volume enclosed by the membrane of a secretory granule. (Gene Ontology, GO_0034774)
Set type: cellular component
Association: protein-cellular component associations by integrating evidence from manual literature curation
Measurement: association by literature curation

Genes (63):
DBH, ALDOA, KNG1, CLU, PPBP, HGF, SERPINE1, GHRL, TGFB3, TGFB2, TGFB1, INS, LEFTY2, SERPINF2, FN1, SCG3, GIP, PLG, SRGN, GCG, THBS1, SERPINA1, SERPING1, F8, F5,
EGF, A2M, GAS6, VEGFD, POMC, ALB, VEGFB, VEGFC, TF, PROS1, DEFA1, DEFA3, DEFA5, VWF, DEFA1B, ACTN4, ACTN1, ACTN2, TIMP1, PCSK1, PCSK2, FGG, FGA, FGB, VEGFA,
HRG, MMRN1, SPARC, APOA1, PDGFB, PDGFA, F13A1, APP, PF4, TMSB4X, IGF1, IGF2, CFD
